Gene set: Progressive osseous heteroplasia
Species: Homo sapiens
Database: Enrichr library Rare Diseases GeneRIF ARCHS4 Predictions
Set type: genes associated with a disease
Resource: https://www.ncbi.nlm.nih.gov/gene/about-generif

Genes (200):
MEGF8 PRKACA NFIX DBNDD1 GLYR1 APOH FOLH1 DVL3 TTYH3 BCL9 RAB6B MLLT1 NOTUM CDC42BPB DTX3 AIDA RAD23B PTOV1 RAB17 ACSS3 F5 FKBP10 C4A CBX1 PTPRF
ASGR1 PCSK1N VAV2 NT5DC2 TEAD2 LSS PROC SLC7A2 UNC13A PEG3 ITIH2 COL27A1 VAPB CALY BRSK2 MAPK8IP1 MTCL2 RCOR2 PRRC2B RP5-1187M17.10 SMARCA4 ZNF664 FOXP4 CACNG7 CELF3
CAMSAP3 SREBF2 SYT13 RTKN HLF APP ADGRL1 FAM168B NOMO2 DHRS2 CHPF PLCG1 TF ARHGAP35 TM9SF4 GDI1 ATRN UBFD1 NMNAT2 RP4-613B23.5 DYNLL2 SERPINA11 CSNK1E DUSP9 FGFRL1
MIDN TCAF1 VWA1 PDX1 F2 B4GALNT4 C2orf72 MST1P2 CLSTN3 MTSS2 PEG10 ZNF358 SERPINF2 ITIH3 MAPT SERPINA5 DAG1 KIF1A NETO1 HDLBP RNF187 AHSG PTMS CHD4 SV2A
AGPAT1 SERPIND1 SELENON APLP1 TSPAN9 SCAMP5 TRAF4 GPC3 BEX3 ATN1 CTXN1 SYT7 AP3D1 SEPTIN3 LMTK3 FAM171A1 FREM1 MXRA7 MLXIPL NOMO1 SLC6A8 ATP9A STMN3 ZC3H7B F7
SHC2 WFS1 SOX12 IGFBP1 YWHAG CCDC183 LARP1 MAP6 EEF1A2 LSM14B NLGN2 COL18A1 DPYSL3 CPE FGFR4 GNAO1 GPT2 AP2B1 GAP43 CADM4 BAG6 ASGR2 NFE2L1 GNB1 PTPRS
CALM3 KIF5C FAM168A SSBP3 GPR107 BPIFB2 FADS2 ARVCF DAB2IP PPFIA3 USP54 PLXNB1 AGT FRAS1 TRIM24 AGAP1 DDR1 DYNC1LI2 MDK SLC22A17 RRBP1 SEZ6L2 PRUNE2 MMP15 SLC39A14
ACLY PODXL2 KIF3C FAM171A2 TNPO2 PIK3R2 MARCKSL1 OBSL1 AFDN HS6ST1 VEGFA CAMK2N1 PCGF2 BCL2L2 BRSK1 SLC25A23 PTPRN2 ST8SIA3 RTN4 SEMA4G KHDRBS1 EPB41L1 STEAP2 LRP5 RELN
